# collagen type xviii trimer

Organism: Homo sapiens
Source: Harmonizome dataset COMPARTMENTS Text-mining Protein Localization Evidence Scores
Set type: cellular component
Association: protein-cellular component associations from automated text-mining of biomedical literature
Measurement: association by text-mining

A collagen homotrimer of alpha1(XVIII) chains. (Gene Ontology, GO_0030938)

Genes (37):
- COL18A1 (collagen type XVIII alpha 1 chain)
- COL6A5 (collagen type VI alpha 5 chain)
- PKDCC (protein kinase domain containing, cytoplasmic)
- CFC1 (cryptic, EGF-CFC family member 1)
- MATN2 (matrilin 2)
- HSPG2 (heparan sulfate proteoglycan 2)
- SELL (selectin L)
- SULF1 (sulfatase 1)
- POSTN (periostin)
- HAPLN1 (hyaluronan and proteoglycan link protein 1)
- NID2 (nidogen 2)
- IGFBP7 (insulin like growth factor binding protein 7)
- COL11A1 (collagen type XI alpha 1 chain)
- FBLN1 (fibulin 1)
- COL5A1 (collagen type V alpha 1 chain)
- FBLN2 (fibulin 2)
- NID1 (nidogen 1)
- LAMB2 (laminin subunit beta 2)
- MAP3K5 (mitogen-activated protein kinase kinase kinase 5)
- FBN2 (fibrillin 2)
- TYK2 (tyrosine kinase 2)
- ITGB7 (integrin subunit beta 7)
- ITGB8 (integrin subunit beta 8)
- ITGB6 (integrin subunit beta 6)
- CDK6 (cyclin dependent kinase 6)
- ITGB4 (integrin subunit beta 4)
- ITGB2 (integrin subunit beta 2)
- ITGA5 (integrin subunit alpha 5)
- FN1 (fibronectin 1)
- MMP7 (matrix metallopeptidase 7)
- THBS1 (thrombospondin 1)
- SDC2 (syndecan 2)
- COL1A1 (collagen type I alpha 1 chain)
- ITGB3 (integrin subunit beta 3)
- IGF2 (insulin like growth factor 2)
- DCN (decorin)
- KRT5 (keratin 5)
